Organism: Caenorhabditis elegans
Source: WormEnrichr library GO Biological Process GeneRIF
Set type: genes linked to the term through PubMed papers that mention both

Genes (14):
- efn-4 (Ephrin-4)
- wrk-1 (Ig-like domain-containing protein)
- vab-2 (Ephrin RBD domain-containing protein)
- unc-43 (Calcium/calmodulin-dependent protein kinase II association-domain domain-containing protein;Calcium/calmodulin-dependent protein kinase type II)
- abl-1 (F-actin binding domain-containing protein;Tyrosine-protein kinase;Tyrosine-protein kinase abl-1)
- mab-20 (Semaphorin-2A)
- vab-1 (Ephrin receptor 1)
- cdc-42 (Cell division control protein 42 homolog)
- plx-2 (Plexin-2)
- par-3 (PDZ domain-containing protein;Partitioning defective protein 3)
- rnt-1 (Runt-related transcription factor rnt-1)
- wve-1 (WH2 domain-containing protein;Wiskott-Aldrich syndrome protein family member)
- par-6 (Partitioning defective protein 6)
- ceh-18 (Homeobox protein ceh-18;POU domain protein)

Set: ephrin receptor signaling pathway (GO:0048013)
